Disease: Vulvar Lichen Sclerosus
Species: Homo sapiens
Database: Rat Genome Database disease ontology annotations
Description: Atrophy and shriveling of the SKIN of the VULVA that is characterized by the whitish LICHEN SCLEROSUS appearance, inflammation, and PRURITUS.
Identifier: DOID:9000555
Synonyms: Kraurosis Vulvae; Lichen Sclerosus of Vulva; Vulva Lichen Sclerosus
Parent terms: is a vulvar disease
Evidence codes: EXP inferred from experiment; IEP expression pattern

Genes annotated directly (4):
- ESR1 (estrogen receptor 1): IEP PMID:18076706
- TP53 (tumor protein p53): EXP from CTD PMID:17300232
- ESR2 (estrogen receptor 2): IEP PMID:18076706
- CDKN2A (cyclin dependent kinase inhibitor 2A): EXP from CTD PMID:17300232
